Organism: Aspergillus nidulans FGSC A4
Source: Gene Ontology annotations
Aspect: biological process
Evidence codes: IBA biological aspect of ancestor

Genes annotated directly (2):
- flbA (developmental regulator FlbA): involved in, IBA
- rgsA (protein rgsA): involved in, IBA

Further genes annotated to more specific terms (1):
- pdeA (3',5'-cyclic-nucleotide phosphodiesterase PDE1)

GO term: negative regulation of G protein-coupled receptor signaling pathway
Any process that stops, prevents, or reduces the frequency, rate or extent of G protein-coupled receptor signaling pathway.
Identifier: GO:0045744
Synonyms: down regulation of G-protein coupled receptor protein signaling pathway; down-regulation of G-protein coupled receptor protein signaling pathway; downregulation of G-protein coupled receptor protein signaling pathway; negative regulation of G protein coupled receptor protein signaling pathway; negative regulation of G protein coupled receptor protein signalling pathway; negative regulation of G-protein coupled receptor protein signaling pathway
Parent terms: is a regulation of G protein-coupled receptor signaling pathway; is a negative regulation of signal transduction
Regulates: negatively regulates G protein-coupled receptor signaling pathway
Child terms with annotated genes: negative regulation of adenylate cyclase-activating G protein-coupled receptor signaling pathway (1)
